Transcription factor: CEBPA (CCAAT enhancer binding protein alpha)
Species: Homo sapiens
Database: ChEA3, GTEx co-expression library
Content: the 300 genes whose expression follows the factor's most closely across GTEx samples

Co-expressed genes (300):
DGAT2, HEBP2, AGPAT2, MTARC1, FAM89A, PNPLA2, ABHD15, RXRA, LIPE, ABHD5, CAT, PECR, GPD1, CIDEC, ECHDC3, ACOX1, GHR, TRARG1, CIDEA, LGALS12, ACSL1, ADRB2, FAH, PLIN1, RNF135,
RETSAT, GYG2, KLB, PNPLA3, ADIPOQ, SLC25A1, BCAP31, CEBPA-DT, TSKU, GPBAR1, NAPRT, PPARG, STAT5A, TEN1, PEMT, PNPLA1, ORMDL3, SLC19A3, PHAF1, ZBTB7B, INPP5K, ACACB, STX11, TSPO, PYGL,
ADIPOQ-AS1, VKORC1L1, ASCL2, PFKFB3, AQP7, MOGAT1, LVRN, PLIN4, LIPE-AS1, BLOC1S3, AIFM2, DPP9-AS1, STARD5, ELMOD3, AOC2, FLAD1, G0S2, CPM, PRSS36, PYCARD, APMAP, NRBF2, RDH5, GALK1, SLC31A2,
ADH1B, NQO2, SLC46A2, N4BP1, GGCT, COP1, RNF125, FASN, MYMX, PRXL2A, ARG1, TSPAN14, CEBPB, RBP4, TPRG1-AS1, FAM110A, XCR1, LIPN, KCNK7, IRX6, UNC93A, GCHFR, AACS, TMEM132C, TMEM8B,
SERPINB8, GPAM, SLC35F6, TIMP4, RIPK1, PRRT4, RPS6KB2, SHMT1, RRAGC, PRKCD, FADD, TTC39C, KLC3, CMTM6, LPL, TMEM102, MED8, IMPDH1, GPR146, PGLS, ZNF512, MPST, ACVR1C, SLC66A1LP, ADAT3,
ZNF800, LIPM, TRIM35, C19orf12, ACOT4, HAL, SLC10A6, RPLP2, PCYT1A, EFNB1, AP5B1, TMEM179B, CTDP1, APRT, FURIN, ACVR1B, C14orf93, CHST13, DTX3, CD99P1, ETV3, EFNA4, LTB4R, SLC61A1, ZC3H3,
PFKFB1, ANXA9, TET3, ABT1, ADAP2, HS3ST6, KLF4, TLCD5, NADK, SH3BP2, LY6G6C, DNAJC17, LINC02247, BRMS1, LINC00885, GPT, RAB35, MPZL3, SYNE3, COX20, ACER1, NDEL1, THEM5, CYP4F22, MAP9,
MTHFS, ZDHHC12, NKPD1, KRTDAP, MLXIPL, CHIC1, WFDC5, TMEM154, THRSP, PEX11A, PDE3B, BBS1, ZXDC, OXER1, FRAT2, TALDO1, EIF4EBP2, ZSCAN18, MGST1, LORICRIN, LEP, GPATCH3, EID1, NF1, PALMD,
MAFB, CLDN23, TTPAL, IL17RA, OSTF1, GJB4, BPIFC, LBX2-AS1, MAPK14, NMT2, TRMO, GJB3, KRT23, FZD4, JAGN1, DHRS7B, FKBPL, DMKN, ARMCX3, LINC02237, TUT7, MPPE1, LAMTOR4, ABHD12B, LTB4R2,
SLC7A10, SLC49A3, GATA3, ZNF524, LGALS7, LINC02289, IFT81, FRAT1, LGALSL, ANO10, NIT2, PTPRF, IL1RAP, POU2F3, LINC01550, AKR1C2, CD300LG, ZNF408, KRT80, ALOXE3, SEMA3G, CSAD, MPRIP, PC, ACAD9,
APCDD1, AATBC, APOL6, SDR9C7, TMEM86A, NIPAL4, TINCR, CHIC2, CDSN, IFT38, NINJ2, BIN3, ZFP28, IGFL3, TRPC1, ZNF302, KRT1, CEP290, RPRD1A, RDH12, CDC42BPA, PSMD9, SLC31A1, CASP4, BLMH,
RBFA, ARMCX2, GABRE, CYB5A, TMEM45A, DEGS1, PCNP, SBSN, ALOX12B, CD1A, ABCA12, FBXO27, AKIP1, IL17RE, ZNF594, UBTD1, TNIP1, NUDT5, VMA12, PPP4C, ZNF467, CNGA1, SLC25A44, NMB, CIDEB
